SIN3A
Homo sapiens, Harmonizome dataset Hub Proteins Protein-Protein Interactions

SIN3 transcription regulator family member A. The protein encoded by this gene is a transcriptional regulatory protein. It contains paired amphipathic helix (PAH) domains, which are important for protein-protein interactions and may mediate repression by the Mad-Max complex. [provided by RefSeq, Jul 2008] (NCBI Entrez Gene Database, 25942)

Link: http://www.ncbi.nlm.nih.gov/gene/25942
Set type: hub protein
Association: protein-hub protein associations from aggregated protein-protein interaction data
Measurement: association by data aggregation

Genes (172):
ADD1 ALL1 ARID4A ARID4B ASH2L BAZ1B BBX BCL6 BCL6B BRMS1 BRMS1L CABIN1 CBFA2T2 CDK2 CHD3 CHD4 COPS2 CSNK2A1 CSNK2A2 CTBP1 CTCF CYP4V2 DACH1 DDX20 DHX30
DNMT3B E2F4 EFCAB6 EIF3I ELK1 ESR1 ESR2 ETV6 GATAD2A GLI1 GLI3 GPS2 GSK3B HBP1 HCFC1 HDAC1 HDAC2 HDAC3 HDAC4 HDAC5 HDAC7 HDAC9 HEY2 HSP90AA1 HTT
ID2 IKZF1 IKZF2 IKZF3 IKZF4 ING1 ING2 KDM1A KLF1 KLF10 KLF11 KLF13 KLF16 KLF9 LIN37 LRCH4 MAD1L1 MAF MAPK14 MBD2 MBD3 MBD3L1 MBD4 MECP2 MEN1
MKX MNT MORF4 MORF4L1 MORF4L2 MTA1 MTA2 MXD1 MXD3 MXD4 MXI1 MYB NCOR1 NCOR2 NFKB1 NFKB2 NFX1 NR0B2 NR2E3 NR4A2 NSD2 OGA OGT PA2G4 PDCD2
PFDN5 PFN2 PHB1 PHF12 PLK4 PML PRMT5 PTMA RAN RB1 RBBP4 RBBP7 RBP1 RBPJ REL RELA RELB REST RLIM RPL21 RUNX1 RUNX1T1 RXRA SAP130 SAP18
SAP25 SAP30 SAP30L SATB1 SETDB1 SFPQ SIN3B SKI SKIL SMAD3 SMARCA2 SMARCA4 SMARCA5 SMARCB1 SMARCC1 SMARCC2 SMARCE1 SMN1 SNAI1 SNAI2 SNAI3 SNW1 SOX2 SP1 SPI1
STRA13 SUDS3 SUMO1 SYT1 TAF1 TAF6 TAF9 TAL1 TBL1X TBP TCF3 TFCP2 TGIF1 THAP11 THRA TOPORS TP53 TRIM28 VDR ZBTB16 ZBTB4 ZBTB7A
